ZNF706 (zinc finger protein 706)
Homo sapiens, ChEA3 tissue library, circulatory

Content: genes co-expressed with the factor in samples of this tissue

Co-expressed genes (300):
MS4A4A, KMO, IGSF6, CCDC152, PLA2G7, SLAMF7, CTD-2062F14.2, GGTA1P, THEMIS, RCSD1, GMFG, IL2RG, C1QA, FCER1G, BIRC3, CAMTA1, CCRL2, FTLP3, CA2, LCP2, CCL3L3, FTLP8, MAP1LC3B2, LY86, HCAR3,
SNX10, TIMM8BP2, LRRC69, FTLP2, TYROBP, TRAC, CTSS, AQP9, UBE2B, SLAMF1, NR4A2, HLA-DRB1, CCL3, CXCL2, CD53, IL6R, MTCO2P2, FOS, CCR5, TMEM176B, NACA3P, FTLP5, ABCB5, ELOC, BCL2A1,
ATP5PF, RP11-419L20.2, SPP1, MED4, TRGC2, MTND1P23, HLA-DRB3, IGHVII-30-43, PLEK, FCGR2B, RSRC2, IRF8, ZNF177, HSPE1P3, CPVL, HLA-DMA, CCL20, APOC1, NCF4, AKR1D1, CH17-8C20.5, SLAMF6, CXCL3, CCL18, CD83,
VPS29, FOLR2, GNLY, RPS23P8, MAP3K8, NFKBIA, RP11-692N5.2, EVI2B, CD300LF, ZCCHC10, CCL4, MNDA, XCL2, GADD45B, FTLP15, HES1, HLA-DPB1, CARD16, TRBC1, TRAT1, CLIC2, SDS, ITGAL, MRPS36P1, LCK,
PIK3R5, AC004813.1, RP11-368J21.3, EAF2, UBBP4, RP4-765C7.2, IL2RA, MTCO1P40, HLA-DRB5, G0S2, MOGAT1, C1orf162, PRDM1, CLDND1, PCDHGA10, LILRB4, MMP9, CHURC1-FNTB, AK6, HLA-DRB7, CD74, CLVS1, TXNP3, SERF1A, CCDC82,
CCL3L1, MTCYBP4, KLRB1, RPL36AL, HES5, APBB1IP, AIF1, RP11-745O10.4, NRBF2P3, HSPE1P1, TNFSF14, ADAMDEC1, RP11-758G22.1, HCAR2, HLA-DMB, PAIP2, MRNIP, ATP5F1EP2, SRP14, RPS27P27, TMEM273, RP11-686D22.10, CSTB, GNRHR2, IL18,
ICAM4, RP11-294J22.5, UNCX, PYHIN1, HIGD1B, LAX1, TMIGD3, RP11-251G23.2, NCF2, LRMDA, FTL, GEM, JAML, PKD2L2, TLR5, ZNF567, DPYS, RP11-361A23.2, LY9, ERO1B, HSPE1P4, ABHD3, FCGR2A, TMIGD2, OSM,
OTOA, IFITM2, KLF6, GCHFR, RP11-471J7.1, PLBD1, CD8A, RP11-65B23.3, HMGB1P21, AKR7L, KLF10, ARC, RP11-134E15.2, CMC1, EIF1B, HMGB1P3, ANKRD49, TRAV6, TRGC1, SDCBP, HYPK, CLEC2B, MICOS10, MMP7, RHOH,
NDUFC2-KCTD14, ECRG4, FGR, SAT1, CD80, PSMC1P5, RPL5P34, RP3-477M7.6, RP11-817O13.1, EPC1, NSRP1, HSPA6, DNTTIP2, CD3D, OR7E94P, SLC25A53, RP11-34P1.2, ARID4B, ST18, ID2, RP3-369A17.6, TNFAIP8, VAMP8, RP11-157G21.2, CASP1,
LAT, ANKRD12, SCML1, SAMD3, MRPS18C, CD84, CD72, ZNF267, PILRA, TRAPPC2B, TNFSF8, MPHOSPH8, UBE2D1, SLC4A10, ZNG1B, SCIMP, RP11-404F10.6, IGFLR1, AP000687.1, CTB-63M22.1, C1QB, AUTS2, EGR1, APOE, CCR7,
CALHM6, AC092933.4, MKNK1, ZNHIT1P1, RNASE6, AC109638.1, ATF3, BTG1, CDH16, BORCS7, RP11-12A2.1, RBX1, CNOT4, RYBP, AC006978.6, SELENOK, TREM2, UPF3B, RPS14P8, GMPSP1, ALOX5AP, RWDD4P2, NDUFB2, EOMES, CD3G,
DNAI2, B2M, HLA-DQB1, FTLP14, RNF13, HLA-DPA1, UQCR10, FGD3, IL2RB, ITGAX, VNN1, ITGAM, C11orf21, MTCO2P22, COX17P1, DLX5, LY96, SLC22A1, HNRNPA1P40, OR7D2, DUSP2, P2RX7, RP11-134F2.7, HLA-DRA, KRTAP3-2
